response to hypoxia
Gallus gallus, Gene Ontology annotations

Any process that results in a change in state or activity of a cell or an organism (in terms of movement, secretion, enzyme production, gene expression, etc.) as a result of a stimulus indicating lowered oxygen tension. Hypoxia, defined as a decline in O2 levels below normoxic levels of 20.8 - 20.95%, results in metabolic adaptation at both the cellular and organismal level.

Identifier: GO:0001666
Synonyms: response to hypoxic stress; response to lowered oxygen tension
Parent terms: is a response to stress; is a response to decreased oxygen levels
Child terms with annotated genes: detection of hypoxia (2); cellular response to hypoxia (38)
Aspect: biological process
Evidence codes: IBA biological aspect of ancestor; IEA electronic annotation; ISA sequence alignment; ISM sequence model; ISS sequence or structural similarity

Genes annotated directly (9):
- CHRNA7 (cholinergic receptor nicotinic alpha 7 subunit): involved in, ISS PMID:8145738
- DDIT4 (DNA damage inducible transcript 4): involved in, IBA; IEA
- FUNDC1 (FUN14 domain containing 1): involved in, ISS; IEA
- HIF1A (hypoxia inducible factor 1 alpha subunit): involved in, ISS
- LOXL2 (lysyl oxidase like 2): involved in, IEA; ISS
- PLEKHN1 (pleckstrin homology domain containing, family N member 1): involved in, IBA; IEA
- TGFB2 (transforming growth factor beta 2): involved in, IEA; ISS; ISA PMID:10401723
- TGFB3 (transforming growth factor beta 3): involved in, IEA; ISS
- TGFBR2 (transforming growth factor beta receptor 2): involved in, ISM PMID:12589747

Genes annotated directly: involved in, IEA (30):
ADA, ADAM17, ALKBH5, ARNT, ARNT2, ASCL2, CBFA2T3, CHRNA4, CHRNB2, CXCR4, EGLN1, EP300, HSP90B1, ITPR1, ITPR2, KCNMA1, LIMD1, LOC101748756, LONP1, MYOCD, NARFL, NOS1, PLOD1, PLOD2, REST,
RYR2, SRF, TH, TM9SF4, WTIP

Genes annotated directly: involved in, IBA (5):
- MMP2 (matrix metallopeptidase 2)
- MMP7 (matrix metallopeptidase 7)
- PGF (placental growth factor)
- VEGFA (vascular endothelial growth factor A)
- VEGFC (vascular endothelial growth factor C)

Further genes annotated to more specific terms (36):
- FAM162BL (family with sequence similarity 162 member B like)
- FAM162A (family with sequence similarity 162 member A)
- PINK1 (PTEN induced putative kinase 1)
- GATA6 (GATA binding protein 6)
- HP1BP3 (heterochromatin protein 1 binding protein 3)
- RGCC (regulator of cell cycle)
- ANGPT4 (angiopoietin 4)
- GLTSCR2 (glioma tumor suppressor candidate region gene 2)
- PDK1 (pyruvate dehydrogenase kinase 1)
- NOTCH1 (notch 1)
- MYC (v-myc avian myelocytomatosis viral oncogene homolog)
- ADO (2-aminoethanethiol dioxygenase)
- ATF2 (activating transcription factor 2)
- COX16 (COX16, cytochrome c oxidase assembly homolog)
- SIRT1 (sirtuin 1)
- TERT (telomerase reverse transcriptase)
- BNIP3 (BCL2 interacting protein 3)
- NKX3-1 (NK3 homeobox 1)
- NFE2L2 (nuclear factor, erythroid 2 like 2)
- OPRD1 (opioid receptor delta 1)
- SIRT2 (sirtuin 2)
- TBL2 (transducin (beta)-like 2)
- NDRG1 (N-myc downstream regulated 1)
- EGLN3 (egl-9 family hypoxia inducible factor 3)
- MTOR (mechanistic target of rapamycin)
- CPEB2 (cytoplasmic polyadenylation element binding protein 2)
- P4HB (prolyl 4-hydroxylase subunit beta)
- MDM2 (MDM2 proto-oncogene)
- SFRP1 (secreted frizzled related protein 1)
- FABP1 (fatty acid binding protein 1)
- ACAA2 (acetyl-CoA acyltransferase 2)
- A0A8V1A7Z6
- AQP1 (aquaporin 1)
- TWIST1 (twist family bHLH transcription factor 1)
- UBQLN1 (ubiquilin 1)
- ADAM8 (ADAM metallopeptidase domain 8)
